GO term: positive regulation of protein neddylation
Species: Homo sapiens
Database: Gene Ontology annotations
Description: Any process that activates or increases the frequency, rate or extent of protein neddylation.
Identifier: GO:2000436
Synonyms: positive regulation of RUB1-protein conjugation
Parent terms: is a positive regulation of protein modification by small protein conjugation or removal; is a regulation of protein neddylation
Regulates: positively regulates protein neddylation
Aspect: biological process
Evidence codes: IBA biological aspect of ancestor; IEA electronic annotation; IMP mutant phenotype

Genes annotated directly (5):
- DCUN1D1 (defective in cullin neddylation 1 domain containing 1): involved in, IMP PMID:23201271; IMP PMID:26906416; IMP PMID:28581483; IBA; 1 more
- DCUN1D2 (defective in cullin neddylation 1 domain containing 2): involved in, IMP PMID:23201271; IMP PMID:26906416; IBA; IEA
- DCUN1D3 (defective in cullin neddylation 1 domain containing 3): involved in, IMP PMID:23201271; IBA; IEA
- DCUN1D4 (defective in cullin neddylation 1 domain containing 4): involved in, IMP PMID:23201271; IMP PMID:26906416; IBA; IEA
- DCUN1D5 (defective in cullin neddylation 1 domain containing 5): involved in, IMP PMID:23201271; IMP PMID:26906416; IBA; IEA
